# autosomal recessive intellectual developmental disorder 76

Organism: Mus musculus
Source: Alliance of Genome Resources disease annotations
Evidence codes: IEA electronic annotation

An autosomal recessive intellectual developmental disorder that has material basis in homozygous mutation in the GRIA1 gene on chromosome 5q33.

Associated genes (1):
- Gria1 (glutamate receptor, ionotropic, AMPA1 (alpha 1)): implicated via orthology, IEA based on GRIA1 (Hsa)

Identifier: DOID:0081235
Synonyms: Mental Retardation, Autosomal Recessive 76; MRT76
Parent terms: is a autosomal recessive intellectual developmental disorder
